Organism: Bos taurus
Source: Gene Ontology annotations
Aspect: biological process
Evidence codes: ISS sequence or structural similarity

Genes annotated directly (1):
- AK4 (adenylate kinase 4): involved in, ISS

Further genes annotated to more specific terms (7):
- AK3 (adenylate kinase 3)
- AK2 (adenylate kinase 2)
- CMPK1 (cytidine/uridine monophosphate kinase 1)
- AK9 (adenylate kinase 9)
- AK1 (adenylate kinase 1)
- DHODH (dihydroorotate dehydrogenase (quinone))
- GUK1 (guanylate kinase 1)

GO term: ribonucleoside diphosphate biosynthetic process
The chemical reactions and pathways resulting in the formation of a ribonucleoside diphosphate, a compound consisting of a nucleobase linked to a ribose sugar esterified with diphosphate on the sugar.
Identifier: GO:0009188
Synonyms: ribonucleoside diphosphate anabolism; ribonucleoside diphosphate biosynthesis; ribonucleoside diphosphate formation; ribonucleoside diphosphate synthesis
Parent terms: is a nucleoside diphosphate biosynthetic process; is a ribonucleoside diphosphate metabolic process
Child terms with annotated genes: purine ribonucleoside diphosphate biosynthetic process (5); pyrimidine ribonucleoside diphosphate biosynthetic process (3)
